hemorrhagic disease
Rattus norvegicus, Rat Genome Database disease ontology annotations

Spontaneous or near spontaneous bleeding caused by a defect in clotting mechanisms (BLOOD COAGULATION DISORDERS) or another abnormality causing a structural flaw in the blood vessels (HEMOSTATIC DISORDERS).

Identifier: DOID:2213
Synonyms: ABNORMAL BLEEDING; hemorrhagic diatheses; hemorrhagic diathesis; hemorrhagic disorder; hemorrhagic disorders
Parent terms: is a blood coagulation disease
Child terms with annotated genes: alpha-2-plasmin inhibitor deficiency (1); disseminated intravascular coagulation (18); vitamin K deficiency bleeding (1); factor VIII deficiency (25); hemophilia B (3); factor XIII deficiency (3); factor VII deficiency (2); factor V deficiency (5); blood platelet disease (267); factor X deficiency (1); factor XI deficiency (1); factor XII deficiency (1); prothrombin deficiency (6); congenital afibrinogenemia (5); purpura (76); vascular hemostatic disease (267); Hemorrhagic Destruction of the Brain, Subependymal Calcification, and Cataracts (1); Plasminogen Activator Inhibitor-1 Deficiency (1); Wiskott-Aldrich syndrome (5)
Further genes annotated only to more specific terms: 463
Evidence codes: ISO sequence orthology

Genes annotated directly (44):
- Ap3b1 (adaptor related protein complex 3 subunit beta 1): ISO from ClinVar PMID:25741868
- Mpl (MPL proto-oncogene, thrombopoietin receptor): ISO from ClinVar PMID:11972523
- Arpc1b (actin related protein 2/3 complex, subunit 1B): ISO from ClinVar PMID:25741868
- F7 (coagulation factor VII): ISO from CTD PMID:16706976; ISO from ClinVar PMID:25741868
- F8 (coagulation factor VIII): ISO from ClinVar PMID:12871415
- Gp1ba (glycoprotein Ib platelet subunit alpha): ISO from ClinVar PMID:25741868
- F10 (coagulation factor X): ISO from ClinVar PMID:12028042
- Col5a1 (collagen type V alpha 1 chain): ISO from ClinVar PMID:25741868
- Tgfbr2 (transforming growth factor, beta receptor 2): ISO from ClinVar PMID:17576681
- Fga (fibrinogen alpha chain): ISO from ClinVar PMID:28492532
- Chd7 (chromodomain helicase DNA binding protein 7): ISO from ClinVar PMID:17684005
- Gba1 (glucosylceramidase beta 1): ISO from ClinVar PMID:10079102
- Vwf (von Willebrand factor): ISO from ClinVar PMID:25741868
- Was (WASP actin nucleation promoting factor): ISO from ClinVar PMID:28492532
- Tspear (thrombospondin-type laminin G domain and EAR repeats): ISO from ClinVar PMID:22678063
- F5 (coagulation factor V): ISO from ClinVar PMID:25741868
- Col1a1 (collagen type I alpha 1 chain): ISO from ClinVar PMID:25741868
- Tbxa2r (thromboxane A2 receptor): ISO from CTD PMID:19828703
- Serpinf2 (serpin family F member 2): ISO from ClinVar PMID:25741868
- Gp6 (glycoprotein 6): ISO from ClinVar PMID:19549989
- Actn1 (actinin, alpha 1): ISO from ClinVar PMID:25741868
- Pros1 (protein S): ISO from ClinVar PMID:25741868
- F11 (coagulation factor XI): ISO from ClinVar PMID:25741868
- Thbd (thrombomodulin): ISO from ClinVar PMID:25049278
- Gnas (GNAS complex locus): ISO from CTD PMID:11583302
- Acvrl1 (activin A receptor like type 1): ISO from ClinVar PMID:20501893
- Ggcx (gamma-glutamyl carboxylase): ISO PMID:24520408; ISO from ClinVar PMID:25741868
- Itgb3 (integrin subunit beta 3): ISO from ClinVar PMID:16080610
- Slc45a2 (solute carrier family 45, member 2): ISO from ClinVar PMID:28492532
- Gp9 (glycoprotein IX (platelet)): ISO from ClinVar PMID:25741868
- Etv6 (ETS variant transcription factor 6): ISO from ClinVar PMID:25741868
- Fgg (fibrinogen gamma chain): ISO from ClinVar PMID:20135062
- Tubb1 (tubulin, beta 1 class VI): ISO from ClinVar PMID:32935436
- Lyst (lysosomal trafficking regulator): ISO from ClinVar PMID:11857544
- Smarca2 (SWI/SNF related BAF chromatin remodeling complex subunit ATPase 2): ISO from ClinVar PMID:22366787
- Fgb (fibrinogen beta chain): ISO from ClinVar PMID:25741868
- Ap3d1 (adaptor related protein complex 3 subunit delta 1): ISO from ClinVar PMID:28492532
- Serpine1 (serpin family E member 1): ISO from ClinVar PMID:25741868
- Rasgrp2 (RAS guanyl releasing protein 2): ISO from ClinVar PMID:25741868
- Itga2b (integrin subunit alpha 2b): ISO from ClinVar PMID:11798398
- Hps6 (HPS6, biogenesis of lysosomal organelles complex 2 subunit 3): ISO from ClinVar PMID:28492532
- F2 (coagulation factor II, thrombin): ISO from ClinVar PMID:25741868
- Gata1 (GATA binding protein 1): ISO from ClinVar PMID:25741868
- Vps33b (VPS33B, late endosome and lysosome associated): ISO from ClinVar PMID:28492532

Genes annotated directly: ISO from ClinVar (16):
F13a1, Hrg, Hps3, Nbeal2, Tpm4, Adamts13, Smad4, Slfn14, Plat, Nbea, Hps1, Gfi1b, Hoxa11, Runx1, Mpig6b, Gdi1
